# PMC8101183-12864 2021 7608 MOESM1 ESM.xlsx-ESC VS OFF DOWN-Table S4d Down Regulated Genes In ESCAPED ESC HBEC CDC6 Tet-ON Cells

Organism: Homo sapiens
Source: Enrichr library Rummagene signatures
Set type: gene sets mined from supplementary tables of open-access papers
Resource: https://rummagene.com/

Labelled down (1403):
A4GALT, AARS1, ABCA1, ABCA12, ABCB6, ABCC3, ABCF2, ABCF2-H2BK1, ABCG1, ABHD14B, ABITRAM, ABLIM1, ABTB2, ACAD11, ACBD4, ACSL1, ACTR3B, ADA, ADAM8, ADAMTS13, ADAP1, ADCK2, ADGRG1, ADM2, ADSS1,
ADTRP, AGAP3, AGK, AGR2, AHCYL2, AHR, AIFM3, AJUBA, AKIP1, AKNA, AKR1B1, AKR1C1, AKR1C2, AKR1C3, AKR1C4, AKTIP, ALDH3A1, ALDH3B1, ALDH4A1, ALDH6A1, ALG2, ALKBH3, ALKBH4, ALPK1, ALS2CL,
AMER1, AMIGO2, AMOTL2, AMT, ANAPC16, ANGEL1, ANGPT4, ANK1, ANKMY1, ANKRA2, ANKRD11, ANKRD65, ANKS3, ANO9, AOC3, AOPEP, AP1S3, AP4E1, APBA3, APC2, APH1B, APLP1, APOBEC3B, APOBEC3D, APOBEC3F,
APOBEC3G, APOBEC3H, AREG, ARF5, ARFGAP3, ARG2, ARHGAP26, ARHGAP27, ARHGAP40, ARHGAP44, ARHGEF16, ARHGEF37, ARHGEF4, ARHGEF5, ARIH1, ARL4D, ARMC10, ARMCX2, ARRDC1, ARRDC2, ARRDC4, ARSI, ARVCF, ASAP3, ASB1,
ASCL2, ASIC3, ASNS, ASPHD1, ASS1, ATAD3A, ATAD3B, ATAD3C, ATAT1, ATF3, ATF4, ATG4D, ATP6V0E2, ATP6V1F, ATP9A, ATXN1, ATXN7L1, AUTS2, AVPI1, AZI2, B3GNT4, B3GNT9, B9D1, BAIAP2L1, BBC3,
BCAM, BCAN, BCAT1, BCL2L11, BCL3, BCL9L, BEGAIN, BET1, BET1L, BEX1, BEX2, BHLHE41, BICDL2, BID, BIK, BLNK, BLOC1S2, BLTP3A, BLVRB, BMP6, BOD1, BOD1L2, BRAF, BRI3, BSCL2,
BTBD19, BZW2, C5AR1, CA11, CA2, CA5B, CACNG8, CADM4, CAMKK1, CAMP, CAMSAP1, CAMSAP3, CANX, CAPN12, CAPZA2, CARD14, CARS1, CASK, CASKIN1, CASZ1, CBARP, CBLB, CBLL1, CBLL2, CBS,
CBX4, CBX6, CBX7, CCDC17, CCDC8, CCDC88C, CCNA1, CCNB1IP1, CCNI, CCNJ, CCNJL, CCPG1, CD24, CD55, CD72, CDC42EP1, CDC42SE2, CDH13, CDHR1, CDIP1, CDK2AP2, CDKL1, CDKN1A, CDKN2A, CDKN2B,
CEBPA, CEBPB, CEBPD, CEBPG, CEL, CELSR1, CELSR2, CELSR3, CEP120, CEP170B, CEP20, CERS3, CES2, CES3, CFAP263, CFAP53, CFAP70, CGB1, CGB2, CGB3, CGB5, CGB7, CGB8, CHAC1, CHCHD10,
CHCHD3, CHGB, CIART, CIRBP, CIZ1, CKB, CKMT1A, CKMT1B, CLASP1, CLBA1, CLDN1, CLDN15, CLDN7, CLGN, CLHC1, CLIC3, CLIP4, CLK3, CLMN, CMC4, CMTM4, CNIH1, CNNM3, CNNM4, CNOT4,
CNTNAP2, COA8, COG5, COL18A1, COL7A1, COPG2, COQ8A, COX19, COX6B2, COX7A2L, COXFA4L2, CPLANE2, CPSF4, CRACDL, CRAT, CRB3, CREB3L2, CREBRF, CRIP2, CROCC, CRTC1, CRTC3, CRY2, CRYBG2, CRYGS,
CSNK1G1, CSNK2A1, CSNK2A2, CSNK2A3, CSRNP2, CSTA, CTAGE1, CTAGE15, CTAGE4, CTAGE6, CTAGE8, CTAGE9, CTBS, CTDSP2, CTF1, CTH, CTSD, CTSH, CTU1, CTU2, CUL9, CUX1, CUX2, CYB561, CYB561A3,
CYB561D1, CYC1, CYFIP2, CYP1B1, CYP2S1, CYP2U1, CYREN, CYSTM1, CZIB, DBP, DCAKD, DCUN1D2, DCXR, DDIT3, DDIT4, DDRGK1, DEF6, DENND11, DENND1C, DENND2C, DENND6B, DGAT2, DGKD, DGKE, DGKQ,
DHDH, DHRS3, DIXDC1, DLG2, DLK2, DLL1, DMD, DMGDH, DMPK, DMRTA2, DMTN, DMWD, DNAJB2, DNAJB9, DNAJC3, DNAJC4, DNASE2, DND1, DOC2A, DOCK6, DOK4, DOK7, DOP1A, DOP1B, DPH5,
DPP7, DPYD, DSC3, DSG3, DTX4, DUOX1, DUS4L, DUSP1, DUSP10, DUSP8, DXO, E2F5, ECE1, ECH1, ECHDC3, ECI1, ECM2, EDEM2, EEF1AKMT3, EEF2, EEIG1, EID2B, EIF1, EIF1B, EIF3F,
EIF4E3, EIF4EBP1, EIF4EBP3, ELFN2, EMC7, ENGASE, ENO3, ENTPD2, ENTPD3, EPAS1, EPB41, EPB41L4B, EPHB3, EPHX1, EPPK1, EPS8, EPS8L2, ERCC8, EREG, ERFE, ERICH2, ERN1, ERRFI1, ESRP1, ESRRA,
ESYT2, ETHE1, ETS2, EVA1C, EVC2, EVPL, EXOSC5, EZH1, F8, FADS3, FAHD2A, FAHD2B, FAM107B, FAM131B, FAM135A, FAM167A, FAM169A, FAM185A, FAM193B, FAM220A, FAM220BP, FAM241A, FAM24A, FAM24B, FAM3C,
FAM53B, FASTK, FAXDC2, FBRSL1, FBXO2, FBXO25, FBXO27, FBXO32, FBXO42, FBXW4, FCHO1, FDXR, FGF2, FHIP1A, FHL1, FHL3, FKBP11, FLNC, FLYWCH1, FMNL1, FOSL2, FOXA2, FOXC1, FOXP4, FSD1,
FSIP1, FTH1, FTL, FUCA2, FUT1, FXYD3, FYN, FYRD1, GAA, GAB2, GAB4, GABRE, GADD45A, GAL3ST4, GALC, GALNS, GAPDHS, GAREM1, GASK1B, GATA6, GCAT, GCC1, GCLC, GCNT4, GDF15,
GDPD1, GFPT1, GHDC, GID4, GJB4, GLIS2, GLS2, GM2A, GOLT1B, GPC1, GPC2, GPCPD1, GPR108, GPSM1, GPT2, GRAMD2A, GRAMD4, GRHL1, GRHL2, GRHL3, GRINA, GRPEL2, GSAP, GSE1, GSTK1,
GSTM3, GSTZ1, GTF2IRD1, GUCA1B, H1-0, HACD2, HACD4, HAGHL, HAP1, HBEGF, HDAC11, HDAC5, HDDC3, HEATR6, HEPHL1, HERPUD1, HES2, HES6, HES7, HEXD, HEXIM2, HEY1, HID1, HILPDA, HINFP,
HIPK2, HMGCL, HNRNPA1, HNRNPA1L2, HNRNPA1L3, HOMER2, HOOK1, HOXB9, HPS1, HR, HSBP1L1, HSD17B8, HSF4, HSPA13, HSPB1, HTR7, IAH1, IARS1, ICA1L, ICAM5, ID1, ID3, IDUA, IFRD1, IFT140,
IFT20, IFT46, IGF2, IGF2BP1, IKBKB, IL11, IL13RA2, IL17D, IL20RB, IL33R, IMMP2L, IMPDH1, IMPDH2, INCA1, ING3, ING5, INKA2, INPP5D, INTS10, IQSEC2, IRAG2, IRAK1BP1, IRF2BPL, IRF5, IRS2,
IRX2, IRX4, ISCU, ITPR1, ITPRIP, IZUMO1, JAG2, JAK3, JDP2, JHY, JMJD7, JMY, JUNB, JUND, KANK3, KANK4, KANSL2, KANSL3, KAT8, KAZN, KCNAB2, KCNG1, KCNJ5, KCP, KCTD15,
KDM4B, KDM6B, KDM7A, KHNYN, KIAA1549, KIF21B, KIFC2, KITLG, KLC4, KLF11, KLF13, KLF4, KLF5, KLF9, KLHDC10, KLHDC8B, KLHL24, KLHL26, KLHL29, KMT2C, KMT5B, KMT5C, KRABD3, KRT14, KRT16,
KRT17, KRTCAP3, LAMB1, LAMB2, LARP1B, LARP6, LCAT, LCMT1, LCN2, LDAF1, LDLRAD3, LETMD1, LFNG, LHB, LHPP, LHX6, LIAS, LIF, LIMCH1, LIME1, LITAF, LLGL2, LMBR1, LMO4, LMTK3,
LNX2, LONP1, LRATD1, LRATD2, LRP1, LRP11, LRRC23, LRRC27, LRRC8B, LRRC8E, LRRFIP1, LRRFIP2, LSM14B, LSM8, LTB4R, LTB4R2, LTBP4, LTO1, LUC7L2, LURAP1L, LY6D, LYRM7, LYRM9, LZTS3, MACROD1,
MAFK, MAN2A2, MAOA, MAP1LC3A, MAP1LC3B, MAP1LC3B2, MAP2K5, MAPDA, MAPK10, MAPK12, MAPK15, MAPK8IP1, MAPT, MARVELD2, MAST4, MATN2, MBNL2, MCC, MED10, MEGF6, MEIS1, MEST, MET, METRNL, METTL16,
METTL25B, METTL2A, METTL2B, METTL6, MFGE8, MFSD6, MIA2, MIB2, MICALL1, MICALL2, MID1IP1, MIDN, MIEF1, MIF4GD, MIGA2, MINDY2, MISP, MKLN1, MKNK2, MKRN1, MKRN4P, MLPH, MMP1, MMP10, MMP25,
MMP28, MMP9, MNT, MOB3C, MORN1, MORN4, MPP7, MRNIP, MRPS33, MSC, MT1X, MT2A, MTHFD1L, MTHFD2, MTIF2, MTSS1, MTSS2, MTX3, MXD1, MXRA7, MYCL, MYCLP1, MYH11, MYNN, MYO15B,
MYO5B, NADSYN1, NAMPT, NAPSA, NAT14, NAT9, NATD1, NAV2, NAXD, NCOA3, NDUFB9, NECAB3, NECTIN4, NEDD9, NEK3, NEO1, NFATC3, NFE2L1, NFE2L2, NFIL3, NFKBIL1, NGFR, NHEJ1, NHERF2, NHSL1,
NHSL3, NINJ1, NIPA1, NIPAL4, NKPD1, NKX2-8, NLGN2, NLRP1, NME3, NMNAT1, NOB1, NOP53, NOTCH1, NOTCH3, NOXA1, NPAS2, NPC1, NPDC1, NPEPL1, NPR2, NR1D2, NRCAM, NRP2, NSG1, NSMAF,
NSUN5, NSUN5P2, NT5M, NTF4, NTN4, NTSR1, NUB1, NUDT14, NUDT22, NUMBL, NUPR1, NXPH4, OCLN, ODC1, OGT, OLFML2A, OPLAH, ORAI2, ORAI3, ORC5, OSBPL2, OSBPL6, OSGIN1, OXLD1, P2RX4,
P2RX5, P4HA2, P4HTM, PABPC1, PABPC1L, PABPC3, PACS2, PACSIN3, PAN2, PAOX, PAPPA2, PAQR6, PAQR7, PARP6, PARVB, PAWR, PCBD2, PCCB, PCDH1, PCDHGA10, PCDHGB5, PCGF5, PCK2, PCSK4, PDE4A,
PDGFA, PDGFB, PDK2, PDRG1, PER1, PER2, PEX11G, PEX16, PFN4, PGAP2, PGF, PGLS, PGPEP1, PHF1, PHF8, PHGDH, PHKA1, PHLDA1, PHLDB3, PHPT1, PHYKPL, PIGZ, PIK3R1, PITPNM3, PITX1,
PKIG, PKN1, PLAGL2, PLCH2, PLEKHF1, PLEKHH3, PLEKHM3, PLIN1, PLIN4, PLK3, PLPP5, PLPPR2, PLXND1, PMPCB, PNPLA2, PNPLA8, POGLUT3, POLD4, POLH, POLL, POLR1H, POLR2J, POLR2J2, POLR2J3, PORCN,
POT1, POU2F2, POU6F1, PPCDC, PPDPF, PPIP5K1, PPL, PPM1J, PPP1R14C, PPP1R15A, PPP1R3E, PPP2R5B, PPP4R4, PRAF2, PRICKLE3, PRKAB1, PRKCE, PRKCH, PRKG2, PRODH, PROSER1, PROX2, PRR3, PRRC2B, PRRT1,
PRSS16, PRSS27, PRXL2A, PSAT1, PSPH, PTDSS2, PTGES, PTGS1, PTK6, PTP4A1, PTP4A3, PTPRCAP, PTPRK, PTPRM, PTPRU, PUS7, PVR, PXK, PYCARD, PYCR1, QRICH2, QTGAL, RAB11FIP1, RAB11FIP4, RAB17,
RAB24, RAB38, RAB39B, RAB3D, RAB3IP, RAB6A, RAB6C, RAB6D, RAD50, RAET1E, RAET1G, RAET1L, RALGAPA2, RALGDS, RANGAP1, RAPGEFL1, RARG, RASA1, RASSF6, RBCK1, RBM18, RBM33, RCBTB2, RCOR1, REEP4,
REEP6, REPIN1, RETREG1, RETSAT, REXO4, RFNG, RFX2, RFXANK, RGL3, RGP1, RGS3, RHBDD2, RHBDL1, RHOD, RHPN1, RILPL2, RINL, RINT1, RIPK2, RIPK4, RNF125, RNF128, RNF144B, RNF208, RNF32,
RNF41, RNF44, ROBO3, ROGDI, RPAIN, RPL13A, RPL14, RPL28, RPS12, RPS16, RPS27, RPS6KA2, RRM2B, RSL24D1, RTCA, RUNX1, RUNX2, RWDD2A, SACK1F, SAMD10, SAMD12, SAT1, SBF1, SCAMP4, SDC4,
SDHAF1, SDSL, SEC11C, SEC63, SEL1L, SEL1L3, SELENOS, SEMA3B, SEMA4A, SEPHS2, SERINC5, SERP1, SERPINA3, SERPINB1, SERPINB13, SERPINF1, SERTAD1, SESN2, SETD4, SETD6, SEZ6L2, SGPL1, SGPP2, SGTB, SH2B2,
SH3BP2, SH3BP4, SH3TC1, SH3YL1, SHANK2, SHC3, SHMT2, SIDT2, SIGIRR, SIPA1L1, SIRAL2, SIRT7, SLC13A3, SLC16A4, SLC16A5, SLC16A7, SLC1A4, SLC1A5, SLC22A15, SLC22A23, SLC24A1, SLC25A23, SLC25A27, SLC25A29, SLC27A1,
SLC27A2, SLC29A2, SLC29A3, SLC29A4, SLC2A1, SLC2A8, SLC2A9, SLC30A1, SLC31A1, SLC35B4, SLC35D4, SLC35E2A, SLC35E2B, SLC37A3, SLC38A1, SLC38A2, SLC39A14, SLC39A6, SLC3A2, SLC43A1, SLC43A2, SLC45A4, SLC47A1, SLC47A2, SLC48A1,
SLC4A2, SLC4A5, SLC5A3, SLC66A3, SLC67A1, SLC6A15, SLC6A9, SLC7A1, SLC7A11, SLC7A5, SLC7A8, SLC9A5, SLC9A8, SLC9A9, SLC9B2, SLCO4A1, SLIT3, SLPI, SMARCD3, SMIM14, SMO, SMOX, SMPD3, SMUG1, SNAPC2,
SNAPC5, SND1, SNX18, SNX24, SORT1, SOWAHB, SOWAHC, SPATA18, SPECC1, SPIRE1, SPSB2, SPTBN2, SPX, SQSTM1, SRA1, SREBF1, SRGAP3, SRPK2, SRPRB, SRXN1, SS18L1, SSBP2, SSR1, ST6GAL1, ST6GALNAC2,
ST6GALNAC3, ST6GALNAC4, ST7, STAT4, STC2, STEAP3, STIM1, STK32C, STMP1, STOM, STUB1, SULF1, SULF2, SUMF2, SURF1, SYBU, SYNE3, SYNGR2, SYNGR3, SYNPO, SYPL1, SYT7, SYT8, SYTL1, SYTL2,
SYVN1, TACC2, TADA2B, TAF1D, TAF3, TAF4B, TAF9, TANC2, TAOK3, TBC1D14, TBC1D16, TBL1X, TBL1Y, TCEA1, TCEA2, TCF12, TCP11L1, TEAD3, TEF, TEKTIP1, TFEB, TGFB1, TGIF1, THAP3, THBD,
THBS4, THOC6, THRB, TIGAR, TIMM44, TIMM9, TIMP3, TIMP4, TLCD2, TM7SF2, TMC4, TMC6, TMED4, TMEM120B, TMEM125, TMEM129, TMEM134, TMEM139, TMEM140, TMEM150A, TMEM167B, TMEM168, TMEM179B, TMEM184A, TMEM186,
TMEM192, TMEM205, TMEM209, TMEM238, TMEM267, TMEM268, TMEM38A, TMEM39A, TMEM42, TMEM52, TMEM63B, TMEM86B, TMEM8B, TMLHE, TNFRSF10A, TNFRSF10B, TNFRSF10C, TNFRSF10D, TNFRSF14, TNFRSF21, TNPO3, TNRC18, TOP1MT, TP53I13, TP53INP1,
TP73, TPD52L1, TRAM1, TRAPPC6A, TRAPPC6B, TREM2, TRHDE, TRIB1, TRIB3, TRIM24, TRIM29, TSC22D3, TSLIG3C, TSPAN1, TSPAN31, TSPAN33, TSPYL2, TSSC4, TSSK6, TST, TSTD2, TTBK2, TTC39B, TTC39C, TTC9C,
TTLL1, TTYH2, TUBE1, TXNDC5, TXNIP, TXNRD1, TYW1, TYW1B, U2AF1L4, UBE2H, UBIAD1, UBN2, UBXN1, UCN2, ULBP1, ULBP2, ULBP3, ULK1, ULK3, UNC5B, UPP1, USH1G, USP3, USP36, UST,
VASN, VAV2, VEGFA, VGLL3, VIPR1, VLDLR, VSNL1, VWA7, WARS1, WASF2, WASL, WDR91, WDSUB1, WFS1, WHRN, WIPF1, WIPI1, WNT7B, WNT9A, XBP1, XPC, XPOT, XRRA1, YARS1, YIF1A,
YIPF1, YIPF4, YTHDF1, ZBTB16, ZBTB21, ZBTB24, ZBTB7A, ZC3H6, ZC3H8, ZC3HAV1L, ZCCHC7, ZDHHC1, ZDHHC24, ZDHHC4, ZFAND1, ZFAND2A, ZFAND3, ZFHX2, ZFP1, ZFP2, ZFP41, ZFPL1, ZFPM1, ZFR, ZFTRAF1,
ZFYVE1, ZHX2, ZKSCAN1, ZKSCAN2, ZMAT3, ZMIZ1, ZMYND8, ZNF146, ZNF185, ZNF202, ZNF213, ZNF22, ZNF266, ZNF275, ZNF277, ZNF282, ZNF319, ZNF358, ZNF385C, ZNF398, ZNF408, ZNF419, ZNF426, ZNF436, ZNF467,
ZNF473, ZNF48, ZNF561, ZNF562, ZNF579, ZNF580, ZNF598, ZNF664, ZNF688, ZNF696, ZNF7, ZNF768, ZNF770, ZNF773, ZNF775, ZNF777, ZNF784, ZNF786, ZNF800, ZNF846, ZP3, ZSCAN25, ZSCAN29, ZSWIM7, ZSWIM9,
ZXDA, ZXDB, ZYX

Study: PMC8101183
